Organism: Staphylococcus aureus USA300
Source: iModulonDB, dataset staph_precise165
Method: independent component analysis of an RNA expression compendium
Expression variance explained: 2.59%

Member genes:
- USA300HOU_RS00380: ABC transporter ATP-binding protein
- USA300HOU_RS01610: cystatin-like fold lipoprotein
- yazA (USA300HOU_RS02490): hypothetical protein [Replication, recombination and repair]
- USA300HOU_RS03100: hypothetical protein [Function unknown]
- USA300HOU_RS03760: hypothetical protein
- USA300HOU_RS03840: 6-carboxytetrahydropterin synthase QueD [Coenzyme transport and metabolism]
- USA300HOU_RS04025: membrane protein [Function unknown]
- tagO (USA300HOU_RS04040): undecaprenyl-phosphate alpha-N-acetylglucosaminyl 1-phosphate transferase [Cell wall/membrane/envelope biogenesis]
- yuiF (USA300HOU_RS04675): sodium:proton antiporter [Function unknown]
- USA300HOU_RS04870: hypothetical protein
- fabF (USA300HOU_RS04880): beta-ketoacyl-[acyl-carrier-protein] synthase II [Lipid transport and metabolism]
- ylaI (USA300HOU_RS05540): DUF2197 domain-containing protein [Function unknown]
- USA300HOU_RS05820: hypothetical protein
- gnD (USA300HOU_RS08075): phosphogluconate dehydrogenase (NADP(+)-dependent, decarboxylating) [Carbohydrate transport and metabolism]
- roT (USA300HOU_RS09355): MarR family transcriptional regulator [Transcription]
- hemH (USA300HOU_RS09790): ferrochelatase [Coenzyme transport and metabolism]
- USA300HOU_RS11775: iron-dicitrate ABC transporter permease [Inorganic ion transport and metabolism]
- trxB (USA300HOU_RS12835): ferredoxin--NADP(+) reductase [Energy production and conversion]
- USA300HOU_RS13150: multidrug ABC transporter ATP-binding protein [Defense mechanisms]
- USA300HOU_RS14145: antibiotic biosynthesis monooxygenase [Function unknown]

iModulon: scfm2 artefact iModulon
Function: Uncharacterized
Category: uncharacterized
